# MP_ABNORMAL_BEHAVIORAL_RESPONSE_TO_ALCOHOL

Organism: Mus musculus
Source: MSigDB 2026.2.Mm, Mammalian Phenotype Ontology

any anomaly in the behavioral response induced by alcohol, such as induced hyperactivity or stereotypic behavior

Members (23):
- Gm41261 (predicted gene, 41261)
- Adh1 (alcohol dehydrogenase 1 (class I))
- Trpv1 (transient receptor potential cation channel, subfamily V, member 1)
- Htr6 (5-hydroxytryptamine (serotonin) receptor 6)
- Taok2 (TAO kinase 2)
- Drd2 (dopamine receptor D2)
- Fyn (Fyn proto-oncogene, Src family tyrosine kinase)
- Slc6a1 (solute carrier family 6 (neurotransmitter transporter, GABA), member 1)
- Taok3 (TAO kinase 3)
- Cacna1b (calcium channel, voltage-dependent, N type, alpha 1B subunit)
- Aldh2 (aldehyde dehydrogenase 2, mitochondrial)
- Grin1 (glutamate receptor, ionotropic, NMDA1 (zeta 1))
- Drd3 (dopamine receptor D3)
- Drd4 (dopamine receptor D4)
- Slc29a1 (solute carrier family 29 (nucleoside transporters), member 1)
- Adora2a (adenosine A2a receptor)
- Npy1r (neuropeptide Y receptor Y1)
- Unc79 (unc-79 homolog)
- Gabrb1 (gamma-aminobutyric acid type A receptor subunit beta 1)
- Prkcg (protein kinase C, gamma)
- Pomc (pro-opiomelanocortin-alpha)
- Alk (anaplastic lymphoma kinase)
- Ppp1r1b (protein phosphatase 1, regulatory inhibitor subunit 1B)

Exact source: MP:0020157
